Organism: Xenopus laevis
Source: Alliance of Genome Resources disease annotations
Evidence codes: IEA electronic annotation

Associated genes (1):
- kptn.L (kaptin (actin binding protein) L homeolog): implicated via orthology, IEA based on KPTN (Hsa)

Disease: autosomal recessive intellectual developmental disorder 41
An autosomal recessive intellectual developmental disorder that has material basis in homozygous or compound heterozygous mutation in the KPTN gene on chromosome 19q13.
Identifier: DOID:0081206
Synonyms: KPTN-RELATED CONDITION; KPTN-RELATED DISORDERS; MACROCEPHALY-DEVELOPMENTAL DELAY SYNDROME; mental retardation, autosomal recessive 41; MRT41
Parent terms: is a autosomal recessive intellectual developmental disorder
